microRNA set: CYP2J2
Species: Homo sapiens
Database: miEAA, miRTarBase mature

microRNAs (1):
hsa-let-7b-5p
